actin polymerization or depolymerization (GO:0008154)
Caenorhabditis elegans, WormEnrichr library GO Biological Process AutoRIF

Set type: genes linked to the term through PubMed papers that mention both

Genes (71):
- chc-1 (putative clathrin heavy chain 1)
- wdr-46 (WD repeat-containing protein 46)
- pfn-3 (Profilin-3)
- mig-2 (Ras-related C3 botulinum toxin substrate 1;Signal recognition particle protein)
- unc-53 (Adapter protein unc-53;Calponin-homology (CH) domain-containing protein)
- gsnl-1 (Gelsolin-like protein 1)
- hip-1 (STI1 domain-containing protein)
- goa-1 (Guanine nucleotide-binding protein G(o) subunit alpha)
- egl-30 (Guanine nucleotide-binding protein subunit alpha)
- klp-7 (Kinesin-like protein)
- cyk-1 (WAPL domain-containing protein)
- unc-73 (CRAL-TRIO domain-containing protein;DH domain-containing protein;Rho guanine nucleotide exchange factor 26;Triple functional domain protein)
- dma-1 (LRRCT domain-containing protein)
- cas-2 (C-CAP/cofactor C-like domain-containing protein)
- cebp-1 (CCAAT/enhancer-binding protein homolog 1)
- mec-12 (Detyrosinated tubulin alpha-3 chain)
- fozi-1 (Formin-homology and zinc finger domains protein 1)
- dyn-1 (Dynamin)
- arx-5 (putative actin-related protein 2/3 complex subunit 3)
- arx-7 (Actin-related protein 2/3 complex subunit 5)
- gpr-1 (G-protein regulator 1)
- zyg-9 (Zygote defective protein 9)
- unc-6 (Netrin unc-6)
- wsp-1 (CRIB domain-containing protein)
- arx-6 (putative actin-related protein 2/3 complex subunit 4)
- arx-1 (Actin-related protein 3)
- unc-78 (Actin-interacting protein 1)
- mec-7 (Tubulin beta-1 chain)
- ehbp-1 (EH domain-binding protein 1)
- zyg-8 (Serine/threonine-protein kinase zyg-8)
- air-1 (Aurora kinase)
- egl-8 (1-phosphatidylinositol 4,5-bisphosphate phosphodiesterase;1-phosphatidylinositol 4,5-bisphosphate phosphodiesterase beta egl-8;Phosphoinositide phospholipase C)
- lim-6 (LIM/homeobox protein lim-6)
- tiam-1 (DH domain-containing protein)
- dbn-1 (DreBriN 1/DreBriN-like (where Drebrin is from Developmentally REgulated BRaIN protein) family homolog)
- mkk-4 (MAP kinase kinase mkk-4)
- atn-1 (Alpha-actinin, sarcomeric)
- ced-10 (Ras-related protein ced-10)
- ced-1 (Cell death abnormality protein 1)
- hpo-30 (Clc-like protein)
- gon-2 (LSDAT_euk domain-containing protein;Transient receptor potential channel)
- unc-87 (Protein unc-87)
- tir-1 (ADP-ribosyl cyclase/cyclic ADP-ribose hydrolase;NAD(+) hydrolase tir-1;Sterile alpha and TIR motif-containing protein 1)
- B0280.11 (Putative tyrosine-protein phosphatase B0280.11)
- nsy-1 (Mitogen-activated protein kinase kinase kinase nsy-1;mitogen-activated protein kinase kinase kinase)
- aip-1 (AN1-type domain-containing protein)
- alfa-1 (ALS/FTD Associated gene homolog)
- rho-1 (Ras-like GTP-binding protein rhoA)
- mig-10 (Abnormal cell migration protein 10)
- epn-1 (ENTH domain-containing protein)
- ger-1 (GDP-L-fucose synthase)
- unc-43 (Calcium/calmodulin-dependent protein kinase II association-domain domain-containing protein;Calcium/calmodulin-dependent protein kinase type II)
- tac-1 (Transforming acid coiled-coil-containing protein 1)
- spd-2 (Spindle-defective protein 2)
- cdc-42 (Cell division control protein 42 homolog)
- ced-6 (Cell death protein 6)
- mlc-4 (Myosin regulatory light chain)
- unc-33 (Amidohydrolase-related domain-containing protein;Protein unc-33)
- unc-40 (Netrin receptor unc-40)
- pmk-3 (Mitogen-activated protein kinase pmk-3;mitogen-activated protein kinase)
- spd-5 (Spindle-defective protein 5)
- gpr-2 (G-protein regulator 2)
- dlk-1 (Mitogen-activated protein kinase kinase kinase dlk-1)
- gtl-2 (LSDAT_euk domain-containing protein)
- zyg-12 (Zygote defective protein 12)
- unc-5 (Netrin receptor unc-5)
- dapk-1 (Death-associated protein kinase dapk-1;non-specific serine/threonine protein kinase)
- tpxl-1 (TPX2 domain-containing protein)
- arx-2 (Actin-related protein 2)
- gpa-16 (Guanine nucleotide-binding protein alpha-16 subunit)
- unc-60 (Actin-depolymerizing factor 2)
